Organism: Homo sapiens
Source: KEA3, PTMsigDB library
Content: substrates from PTMsigDB

Substrates (6):
DNAJB1, KALRN, RHEB, SEPTIN8, TH, TP53

Kinase: MAPKAPK5 (MAPK activated protein kinase 5)
